Organism: Rattus norvegicus
Source: miEAA, miRBase Seed family mature

microRNAs (1):
rno-miR-153-5p

microRNA set: UCAUUUU
